Organism: Homo sapiens
Source: Harmonizome dataset GO Cellular Component Annotations 2015 (part 2 of 3)
Set type: cellular component

Genes, continued:
GRM6, GRM7, GRM8, GRPR, GSG1, GSG1L, GSK3B, GSR, GUCA1A, GUCA1B, GUCA1C, GUCY2C, GUCY2D, GUCY2F, GXYLT1, GXYLT2, GYPA, GYPB, GYPC, GYPE, GZMA, GZMB, H2BC1, HACD1, HACD2,
HACD3, HACD4, HACL2, HAS1, HAS2, HAS3, HAVCR1, HAVCR2, HAX1, HBEGF, HCAR1, HCAR2, HCAR3, HCK, HCN1, HCN2, HCN3, HCN4, HCRTR1, HCRTR2, HCST, HDAC6, HEG1, HEPACAM, HEPACAM2,
HEPH, HEPHL1, HERPUD1, HERPUD2, HFE, HGSNAT, HHAT, HHATL, HHIP, HHLA2, HID1, HIGD1A, HIGD1B, HIGD1C, HIGD2A, HILPDA, HIP1R, HJV, HK1, HLA-DMB, HLA-DOA, HLA-DOB, HLA-DPA1, HLA-DPB1, HLA-DQA2,
HLA-DQB1, HLA-DQB2, HLA-DRA, HLA-DRB1, HLA-DRB3, HLA-DRB4, HLA-DRB5, HLA-E, HLA-F, HLA-G, HM13, HMGCLL1, HMGCR, HMOX1, HMOX2, HNRNPM, HOMER1, HOMER2, HOMER3, HOOK1, HOOK2, HOOK3, HPGD, HPN, HPS1,
HPSE, HRC, HRCT1, HRH1, HRH2, HRH3, HRH4, HRK, HS2ST1, HS3ST1, HS3ST2, HS3ST3A1, HS3ST3B1, HS3ST4, HS3ST5, HS6ST1, HS6ST2, HS6ST3, HSD11B1, HSD17B12, HSD17B2, HSD17B3, HSD17B7, HSD3B1, HSD3B2,
HSD3B7, HSP90AB1, HSP90B1, HSPA2, HSPA5, HSPD1, HTR1A, HTR1B, HTR1D, HTR1E, HTR1F, HTR2A, HTR2B, HTR2C, HTR3A, HTR3B, HTR3C, HTR3D, HTR3E, HTR4, HTR5A, HTR6, HTR7, HTRA2, HVCN1,
HYAL2, HYAL4, ICAM1, ICAM2, ICAM3, ICAM4, ICAM5, ICMT, ICOS, IER3, IER3IP1, IFI27, IFI27L1, IFI27L2, IFI6, IFIT5, IFITM1, IFITM10, IFITM2, IFITM3, IFITM5, IFNAR1, IFNAR2, IFNG, IFNGR1,
IFNGR2, IFNL1, IFNLR1, IGDCC3, IGDCC4, IGF1R, IGF2R, IGFBP2, IGFLR1, IGSF1, IGSF11, IGSF23, IGSF3, IGSF5, IGSF6, IGSF8, IGSF9, IGSF9B, IKBIP, IKBKB, IL10RA, IL10RB, IL11RA, IL12RB1, IL12RB2,
IL13, IL13RA1, IL13RA2, IL15, IL15RA, IL17A, IL17RA, IL17RB, IL17RC, IL17RD, IL17RE, IL18R1, IL18RAP, IL1R1, IL1R2, IL1RAP, IL1RAPL1, IL1RAPL2, IL20RA, IL20RB, IL21R, IL22RA1, IL22RA2, IL23R, IL27RA,
IL2RA, IL2RB, IL2RG, IL31RA, IL33R, IL36R, IL3RA, IL4, IL4R, IL5RA, IL6, IL6R, IL6ST, IL7R, IL9R, ILDR1, ILDR2, IMMP2L, IMMT, IMPG2, INAFM1, INHA, INPP5B, INPP5K, INSIG1,
INSIG2, INSR, INSRR, INTS1, INTS2, INTS5, IPO4, IPO5, IPO7, IQGAP1, IQGAP3, IQSEC3, IRAG1, IRAG2, IRAK1, IRAK2, IRAK3, IRGM, IRS1, ISLR2, ITFG1, ITGA1, ITGA10, ITGA11, ITGA2,
ITGA2B, ITGA3, ITGA4, ITGA5, ITGA6, ITGA7, ITGA8, ITGA9, ITGAD, ITGAE, ITGAL, ITGAM, ITGAV, ITGAX, ITGB1, ITGB2, ITGB3, ITGB4, ITGB5, ITGB6, ITGB7, ITGB8, ITK, ITLN1, ITM2A,
ITM2B, ITM2C, ITPR1, ITPR2, ITPR3, ITPRIPL1, ITPRIPL2, ITSN1, IYD, IZUMO1, IZUMO1R, IZUMO2, IZUMO3, JAG1, JAG2, JAGN1, JAK1, JAK2, JAK3, JAKMIP1, JAM2, JAM3, JAML, JKAMP, JPH1,
JPH2, JPH3, JPH4, JSRP1, JTB, JUP, KANK1, KASH5, KCNA1, KCNA10, KCNA2, KCNA3, KCNA4, KCNA5, KCNA6, KCNA7, KCNAB1, KCNAB2, KCNAB3, KCNB1, KCNB2, KCNC1, KCNC2, KCNC3, KCNC4,
KCND1, KCND2, KCND3, KCNE1, KCNE2, KCNE3, KCNE4, KCNE5, KCNF1, KCNG1, KCNG2, KCNG3, KCNG4, KCNH1, KCNH2, KCNH3, KCNH4, KCNH5, KCNH6, KCNH7, KCNH8, KCNIP1, KCNIP2, KCNIP3, KCNIP4,
KCNJ1, KCNJ10, KCNJ11, KCNJ12, KCNJ13, KCNJ14, KCNJ15, KCNJ16, KCNJ2, KCNJ3, KCNJ4, KCNJ5, KCNJ6, KCNJ8, KCNJ9, KCNK1, KCNK10, KCNK12, KCNK13, KCNK15, KCNK16, KCNK17, KCNK18, KCNK2, KCNK3,
KCNK4, KCNK5, KCNK6, KCNK7, KCNK9, KCNMA1, KCNMB1, KCNMB2, KCNMB3, KCNMB4, KCNN1, KCNN2, KCNN3, KCNN4, KCNQ1, KCNQ2, KCNQ3, KCNQ4, KCNQ5, KCNS1, KCNS2, KCNS3, KCNT1, KCNT2, KCNU1,
KCNV1, KCNV2, KCTD12, KCTD16, KCTD8, KDELR1, KDELR2, KDELR3, KDR, KDSR, KEL, KHDC1, KHDRBS1, KIAA0319, KIAA0319L, KIAA1549, KIAA1549L, KIAA2013, KIDINS220, KIF17, KIF18A, KIFAP3, KIR2DL1, KIR2DL2, KIR2DL3,
KIR2DL4, KIR2DS1, KIR2DS3, KIR2DS4, KIR3DL1, KIR3DL2, KIR3DL3, KIR3DS1, KIRREL1, KIRREL2, KIRREL3, KISS1R, KIT, KITLG, KL, KLB, KLHDC7A, KLHL14, KLHL17, KLHL41, KLRB1, KLRC1, KLRC2, KLRC3, KLRC4,
KLRD1, KLRF1, KLRF2, KLRG1, KLRG2, KMO, KNCN, KPNA1, KPNA3, KPNB1, KRAS, KREMEN1, KREMEN2, KRT10-AS1, KRT19, KRT8, KRTCAP2, KRTCAP3, KSR1, KTN1, L1CAM, L2HGDH, LAG3, LAIR1, LAMP1,
LAMP2, LAMP3, LAMP5, LAMTOR1, LAMTOR2, LAMTOR3, LAMTOR4, LAMTOR5, LANCL1, LAPTM4A, LAPTM4B, LAPTM5, LARGE1, LARGE2, LAT, LAT2, LAX1, LAYN, LBR, LCK, LCLAT1, LCP1, LCT, LCTL, LDAF1,
LDLR, LDLRAD1, LDLRAD2, LDLRAD3, LDLRAD4, LDLRAP1, LEMD1, LEMD2, LEMD3, LEPR, LEPROT, LEPROTL1, LETM1, LETM2, LETMD1, LFNG, LGALS3, LGR4, LGR5, LGR6, LHCGR, LHFPL1, LHFPL2, LHFPL3, LHFPL4,
LHFPL5, LHFPL6, LHFPL7, LIFR, LILRA1, LILRA2, LILRA4, LILRA5, LILRB1, LILRB3, LILRB4, LILRB5, LIM2, LIME1, LIN7A, LIN7B, LIN7C, LINC02903, LINGO1, LINGO2, LINGO3, LINGO4, LIPE, LMAN1, LMAN1L,
LMAN2, LMAN2L, LMBR1, LMBR1L, LMBRD1, LMBRD2, LMF1, LMF2, LMTK1, LMTK2, LMTK3, LNPEP, LNPK, LOC102725035, LPAR1, LPAR2, LPAR3, LPAR4, LPAR5, LPAR6, LPCAT1, LPCAT2, LPCAT3, LPCAT4, LPGAT1,
LPIN1, LPIN2, LPIN3, LPL, LPO, LRAT, LRBA, LRFN1, LRFN2, LRFN3, LRFN4, LRFN5, LRIG1, LRIG2, LRIG3, LRIT1, LRIT2, LRIT3, LRP1, LRP10, LRP11, LRP12, LRP1B, LRP2, LRP3,
LRP4, LRP5, LRP6, LRP8, LRPAP1, LRPPRC, LRRC15, LRRC19, LRRC24, LRRC25, LRRC26, LRRC3, LRRC32, LRRC37A, LRRC37A2, LRRC37A3, LRRC37B, LRRC38, LRRC3B, LRRC3C, LRRC4, LRRC4B, LRRC4C, LRRC52, LRRC55,
LRRC59, LRRC66, LRRC7, LRRC70, LRRC8A, LRRC8B, LRRC8C, LRRC8D, LRRC8E, LRRK2, LRRN1, LRRN2, LRRN3, LRRN4, LRRN4CL, LRRTM1, LRRTM2, LRRTM3, LRRTM4, LRTM1, LRTM2, LRTOMT, LSAMP, LSMEM1, LSMEM2,
LSR, LSS, LST1, LTAP1, LTB, LTB4R, LTB4R2, LTBR, LTC4S, LTK, LVRN, LY6D, LY6E, LY6G6C, LY6G6D, LY6G6F, LY6H, LY6K, LY9, LY96, LYN, LYNX1, LYPD1, LYPD2, LYPD3,
LYPD4, LYPD5, LYPD6B, LYPD8, LYSET, LYSMD3, LYSMD4, LYST, LYVE1, LZTS1, LZTS3, M1AP, M6PR, MACF1, MACO1, MAD1L1, MAD2L1, MADCAM1, MADD, MAEA, MAG, MAGEE1, MAGT1, MAL, MAL2,
MALL, MAMDC4, MAN1A1, MAN1A2, MAN1B1, MAN1C1, MAN2A1, MAN2A2, MANBAL, MANEA, MANEAL, MANSC1, MANSC4, MAOA, MAOB, MAP1LC3A, MAP1LC3B, MAP1LC3B2, MAP1LC3C, MAP2K2, MAP3K5, MAP4K2, MAP7, MAPK1, MAPK3,
MAPK8IP1, MAPK8IP3, MAPRE1, MARCHF1, MARCHF11, MARCHF2, MARCHF3, MARCHF4, MARCHF5, MARCHF6, MARCHF8, MARCHF9, MARCO, MARK2, MARVELD1, MARVELD2, MARVELD3, MAS1, MAS1L, MATK, MAVS, MBOAT1, MBOAT2, MBOAT4, MBOAT7,
MBTPS1, MBTPS2, MC1R, MC2R, MC3R, MC4R, MC5R, MCAM, MCEMP1, MCHR1, MCHR2, MCL1, MCM3AP, MCOLN1, MCOLN2, MCOLN3, MCTP1, MCTP2, MCU, MCUB, MCUR1, MDGA1, MDGA2, MEGF10, MEGF11,
MEGF8, MEGF9, MELTF, MEP1A, MEP1B, MERTK, MEST, MET, METTL23, METTL25B, MFAP3, MFAP3L, MFF, MFGE8, MFN1, MFN2, MFNG, MFRP, MFSD1, MFSD11, MFSD12, MFSD2A, MFSD2B, MFSD6, MFSD6L,
MFSD8, MGAM, MGARP, MGAT1, MGAT2, MGAT3, MGAT4A, MGAT4B, MGAT4C, MGAT5, MGAT5B, MGLL, MGST1, MGST2, MGST3, MIA3, MICA, MICALL1, MICB, MICOS10, MICU1, MICU2, MICU3, MIEF1, MIEF2,
MIEN1, MIGA1, MIGA2, MILR1, MIMS1, MIMS2, MINAR1, MINAR2, MINK1, MIP, MISO1, MITD1, MLANA, MLC1, MLEC, MLNR, MMD, MMD2, MME, MMEL1, MMGT1, MMP14, MMP15, MMP16, MMP17,
MMP23B, MMP24, MMP25, MMP27, MOG, MOGAT1, MOGAT2, MOGAT3, MOGS, MOSPD1, MOSPD2, MOSPD3, MOXD1, MPC1, MPC1L, MPC2, MPDU1, MPDZ, MPEG1, MPIG6B, MPL, MPP1, MPP2, MPP3, MPP4,
MPP7, MPPE1, MPV17, MPV17L, MPV17L2, MPZ, MPZL1, MPZL2, MPZL3, MR1, MRAP, MRAP2, MRC1, MRC2, MREG, MRGPRD, MRGPRE, MRGPRF, MRGPRG, MRGPRX1, MRGPRX2, MRGPRX3, MRGPRX4, MROH7, MRS2,
MS4A1, MS4A10, MS4A12, MS4A13, MS4A14, MS4A15, MS4A2, MS4A3, MS4A4A, MS4A4E, MS4A5, MS4A6A, MS4A6E, MS4A7, MS4A8, MSLN, MSMO1, MSN, MSR1, MST1R, MT-ATP6, MT-ATP8, MT-CO1, MT-CO2, MT-CO3,
MT-CYB, MT-ND1, MT-ND2, MT-ND3, MT-ND4, MT-ND4L, MT-ND5, MT-ND6, MTARC1, MTCH1, MTCH2, MTCL1, MTCL3, MTDH, MTFP1, MTMR2, MTMR3, MTNAP1, MTNR1A, MTNR1B, MTOR, MTX1, MUC1, MUC13, MUC15,
MUC16, MUC17, MUC20, MUC21, MUC22, MUC4, MUCL3, MUL1, MUSK, MVB12A, MVB12B, MVP, MX1, MX2, MXRA7, MXRA8, MYADM, MYADML2, MYH9, MYLIP, MYMK, MYO10, MYO1A, MYO1C, MYO1D,
MYO1G, MYO6, MYO7A, MYO7B, MYO9A, MYOF, MYORG, MYRF, NAALAD2, NAALADL1, NAALADL2, NAGPA, NAIP, NALCN, NALF1, NALF2, NAPA, NAPB, NAPEPLD, NAPG, NAT14, NAT8, NAT8B, NAV3, NBEA,
NBEAL2, NCALD, NCAM1, NCAM2, NCEH1, NCF1, NCF2, NCF4, NCKAP1, NCKAP1L, NCLN, NCMAP, NCR1, NCR2, NCR3, NCR3LG1, NCS1, NCSTN, NDC1, NDFIP1, NDFIP2, NDRG4, NDST1, NDST2, NDST3,
NDST4, NDUFA1, NDUFA10, NDUFA11, NDUFA12, NDUFA13, NDUFA2, NDUFA3, NDUFA5, NDUFA6, NDUFA7, NDUFA8, NDUFA9, NDUFAB1, NDUFAF1, NDUFAF5, NDUFB1, NDUFB10, NDUFB11, NDUFB2, NDUFB3, NDUFB4, NDUFB5, NDUFB6, NDUFB7,
NDUFB8, NDUFB9, NDUFC1, NDUFC2, NDUFC2-KCTD14, NDUFS1, NDUFS2, NDUFS3, NDUFS4, NDUFS5, NDUFS6, NDUFS7, NDUFS8, NDUFV1, NDUFV2, NDUFV3, NECAB3, NECAP1, NECAP2, NECTIN1, NECTIN2, NECTIN3, NECTIN4, NEDD4, NEGR1,
NEMP1, NEMP2, NEO1, NETO1, NETO2, NEU3, NEURL1, NF1, NF2, NFAM1, NFASC, NFE2L1, NFXL1, NGFR, NHERF1, NHERF2, NHERF4, NHS, NINJ1, NINJ2, NIPA1, NIPA2, NIPAL1, NIPAL2, NIPAL3,
NIPAL4, NIPSNAP1, NIPSNAP2, NKAIN1, NKAIN2, NKAIN3, NKAIN4, NKD2, NKG7, NLGN1, NLGN2, NLGN3, NLGN4X, NLGN4Y, NLRP10, NMBR, NME1, NMT1, NMT2, NMUR1, NMUR2, NNT, NOA1, NOC4L, NOD1,
NOMO1, NOMO2, NOMO3, NOS1, NOS1AP, NOS3, NOTCH1, NOTCH2, NOTCH3, NOTCH4, NOX1, NOX3, NOX4, NOX5, NOXA1, NOXO1, NPBWR1, NPBWR2, NPC1, NPC1L1, NPDC1, NPFFR1, NPFFR2, NPHS1, NPHS2,
NPIPB3, NPIPB5, NPLOC4, NPNT, NPR1, NPR2, NPR3, NPSR1, NPTN, NPTXR, NPY1R, NPY2R, NPY5R, NR3C2, NRCAM, NRG1, NRG2, NRG3, NRG4, NRM, NRN1, NRN1L, NRP1, NRP2, NRROS,
NRSN1, NRSN2, NRXN1, NRXN2, NRXN3, NSDHL, NSG1, NSG2, NSMAF, NSMF, NT5E, NTM, NTNG1, NTNG2, NTRK1, NTRK2, NTRK3, NTSR1, NTSR2, NUMB, NUP107, NUP133, NUP153, NUP155, NUP160,
NUP188, NUP205, NUP210, NUP210L, NUP214, NUP35, NUP37, NUP42, NUP43, NUP50, NUP54, NUP58, NUP62, NUP62CL, NUP85, NUP88, NUP93, NUP98, NUS1, NUTF2, NXF1, NXNL1, NXPE2, NXT1, NYNRIN,
OCA2, OCLN, OCRL, OCSTAMP, ODF4, ODR4, OGFOD3, OLFM1, OLFM2, OLFM3, OLR1, OMA1, OMG, OPA1, OPALIN, OPCML, OPN1SW, OPN3, OPN4, OPN5, OPRD1, OPRK1, OPRL1, OPRM1, OR10A2,
OR10A3, OR10A4, OR10A5, OR10A6, OR10A7, OR10AD1, OR10AG1, OR10C1, OR10G3, OR10G4, OR10G7, OR10G8, OR10G9, OR10H1, OR10H2, OR10H3, OR10H4, OR10H5, OR10J1, OR10J3, OR10J5, OR10K1, OR10K2, OR10P1, OR10Q1,
OR10R2, OR10S1, OR10T2, OR10V1, OR10W1, OR10X1, OR10Z1, OR11A1, OR11G2, OR11H1, OR11H12, OR11H2, OR11H4, OR11H6, OR11L1, OR12D2, OR12D3, OR13A1, OR13C2, OR13C3, OR13C4, OR13C5, OR13C8, OR13C9, OR13D1,
OR13F1, OR13G1, OR13H1, OR13J1, OR14A16, OR14C36, OR14I1, OR14J1, OR1A1, OR1A2, OR1B1, OR1C1, OR1D2, OR1D5, OR1E1, OR1E2, OR1F1, OR1G1, OR1I1, OR1J1, OR1J2, OR1J4, OR1K1, OR1L1, OR1L3,
OR1L4, OR1L6, OR1L8, OR1M1, OR1N1, OR1N2, OR1Q1, OR1S1, OR1S2, OR2A12, OR2A14, OR2A2, OR2A25, OR2A4, OR2A5, OR2AE1, OR2AG1, OR2AG2, OR2AK2, OR2AP1, OR2AT4, OR2B11, OR2B2, OR2B3, OR2B6,
OR2C1, OR2C3, OR2D2, OR2D3, OR2F1, OR2F2, OR2G2, OR2G3, OR2G6, OR2H1, OR2H2, OR2J2, OR2J3, OR2K2, OR2L13, OR2L2, OR2L3, OR2L5, OR2L8, OR2M2, OR2M3, OR2M4, OR2M5, OR2M7, OR2S2,
OR2T1, OR2T10, OR2T11, OR2T12, OR2T2, OR2T27, OR2T29, OR2T3, OR2T33, OR2T34, OR2T35, OR2T4, OR2T5, OR2T6, OR2T8, OR2V1, OR2V2, OR2W1, OR2W3, OR2W5, OR2Y1, OR2Z1, OR3A1, OR3A2, OR3A3,
OR4A15, OR4A16, OR4A47, OR4A5, OR4B1, OR4C11, OR4C12, OR4C13, OR4C15, OR4C16, OR4C3, OR4C46, OR4C6, OR4D1, OR4D10, OR4D11, OR4D2, OR4D5, OR4D6, OR4D9, OR4F15, OR4F17, OR4F21, OR4F4, OR4F5,
OR4F6, OR4K1, OR4K13, OR4K14, OR4K15, OR4K17, OR4K2, OR4K5, OR4L1, OR4M1, OR4M2, OR4N2, OR4N5, OR4P4, OR4Q3, OR4S1, OR4S2, OR4X1, OR4X2, OR51A2, OR51A4, OR51A7, OR51B2, OR51B4, OR51B5,
OR51B6, OR51D1, OR51E1, OR51E2, OR51F2, OR51G1, OR51G2, OR51I1, OR51I2, OR51L1, OR51M1, OR51Q1, OR51S1, OR51T1, OR51V1, OR52A1, OR52A5, OR52B2, OR52B4, OR52B6, OR52D1, OR52E2, OR52E4, OR52E6, OR52E8,
OR52H1, OR52I1, OR52I2, OR52J3, OR52K1, OR52K2, OR52L1, OR52M1, OR52N1, OR52N2, OR52N4, OR52N5, OR52R1, OR52W1, OR56A1, OR56A3, OR56A4, OR56A5, OR56B1, OR56B4, OR5A1, OR5A2, OR5AC2, OR5AK2, OR5AN1,
OR5AP2, OR5AR1, OR5AS1, OR5AU1, OR5B12, OR5B17, OR5B2, OR5B21, OR5B3, OR5C1, OR5D13, OR5D14, OR5D16, OR5D18, OR5F1, OR5H1, OR5H14, OR5H15, OR5H2, OR5H6, OR5I1, OR5J2, OR5K1, OR5K2, OR5K3,
OR5K4, OR5L1, OR5L2, OR5M1, OR5M10, OR5M11, OR5M3, OR5M8, OR5M9, OR5P2, OR5P3, OR5T1, OR5T2, OR5T3, OR5V1, OR5W2, OR6A2, OR6B1, OR6B2, OR6B3, OR6C1, OR6C2, OR6C3, OR6C4, OR6C6,
OR6C65, OR6C68, OR6C70, OR6C74, OR6C75, OR6C76, OR6F1, OR6K2, OR6K3, OR6K6, OR6M1, OR6N1, OR6N2, OR6P1, OR6Q1, OR6S1, OR6T1, OR6V1, OR6X1, OR6Y1, OR7A10, OR7A17, OR7A5, OR7C1, OR7C2,
OR7D2, OR7D4, OR7E24, OR7G1, OR7G2, OR7G3, OR8A1, OR8B12, OR8B2, OR8B3, OR8B4, OR8B8, OR8D1, OR8D2, OR8D4, OR8G1, OR8G5, OR8H1, OR8H2, OR8H3, OR8I2, OR8J1, OR8J3, OR8K1, OR8K3,
OR8K5, OR8S1, OR8U1, OR8U3, OR8U9, OR9A2, OR9A4, OR9G1, OR9G4, OR9I1, OR9K2, OR9Q1, OR9Q2, ORAI1, ORAI2, ORAI3, ORMDL1, ORMDL2, ORMDL3, OS9, OSBPL5, OSCAR, OSCP1, OSMR, OST4,
OSTC, OSTM1, OTOA, OTOF, OTOG, OTOP1, OTOP2, OTOP3, OXA1L, OXER1, OXGR1, OXTR, P2RX1, P2RX2, P2RX3, P2RX4, P2RX5, P2RX6, P2RX7, P2RY1, P2RY10, P2RY11, P2RY12, P2RY13, P2RY14,
P2RY2, P2RY4, P2RY6, P2RY8, P4HTM, PACC1, PACSIN1, PACSIN2, PAG1, PAK1, PALM, PAM, PAM16, PANK1, PANX1, PANX2, PANX3, PAQR3, PAQR4, PAQR5, PAQR6, PAQR7, PAQR8, PAQR9, PARK7,
PARL, PARM1, PARP16, PATJ, PCDH1, PCDH10, PCDH11X, PCDH11Y, PCDH12, PCDH15, PCDH17, PCDH18, PCDH19, PCDH20, PCDH7, PCDH8, PCDH9, PCDHA1, PCDHA10, PCDHA11, PCDHA12, PCDHA13, PCDHA2, PCDHA3, PCDHA4,
PCDHA5, PCDHA6, PCDHA7, PCDHA8, PCDHA9, PCDHAC1, PCDHAC2, PCDHB1, PCDHB10, PCDHB11, PCDHB12, PCDHB13, PCDHB14, PCDHB15, PCDHB16, PCDHB2, PCDHB3, PCDHB4, PCDHB5, PCDHB6, PCDHB7, PCDHB8, PCDHB9, PCDHGA1, PCDHGA10,
PCDHGA11, PCDHGA12, PCDHGA2, PCDHGA3, PCDHGA4, PCDHGA5, PCDHGA6, PCDHGA7, PCDHGA8, PCDHGA9, PCDHGB1, PCDHGB2, PCDHGB3, PCDHGB4, PCDHGB5, PCDHGB6, PCDHGB7, PCDHGC3, PCDHGC4, PCDHGC5, PCNX1, PCNX2, PCNX3, PCNX4, PCSK4,
PCSK5, PCSK7, PCSK9, PCYT1A, PCYT1B, PCYT2, PDCD1, PDCD1LG2, PDCD6, PDCD6IP, PDE2A, PDE3A, PDE3B, PDE4A, PDE4B, PDE4D, PDE6A, PDE6B, PDE6G, PDE9A, PDGFB, PDGFRA, PDGFRB, PDIA5, PDIA6,
PDLIM5, PDPN, PDXP, PDZK1, PDZK1IP1, PEAR1, PECAM1, PEMT, PERP, PET100, PEX10, PEX11A, PEX11B, PEX11G, PEX12, PEX13, PEX14, PEX16, PEX19, PEX2, PEX26, PEX3, PFKM, PGAM5, PGAP1,
PGAP2, PGAP3, PGAP4, PGAP6, PGBD5, PGM5, PGRMC1, PGRMC2, PHB1, PHEX, PHLPP2, PI16, PI4K2A, PI4KB, PIANP, PICALM, PICK1, PIEZO1, PIEZO2, PIGA, PIGB, PIGC, PIGF, PIGG, PIGH,
PIGK, PIGL, PIGM, PIGN, PIGO, PIGP, PIGQ, PIGR, PIGS, PIGT, PIGU, PIGV, PIGW, PIGX, PIGY, PIGZ, PIK3IP1, PIK3R4, PIKFYVE, PILRA, PILRB, PINK1, PIP, PIP4K2B, PIP4P1,
PIP4P2, PIP5K1A, PIP5K1C, PIRT, PITPNB, PITPNM1, PITPNM2, PITPNM3, PJA2, PKD1, PKD1L1, PKD1L2, PKD1L3, PKD2, PKD2L1, PKD2L2, PKDREJ, PKHD1, PKHD1L1, PKMYT1, PKP2, PKP4, PLA2G2A, PLA2G4A, PLA2G4C,
PLA2G4F, PLA2R1, PLAAT2, PLAAT3, PLAAT4, PLAUR, PLB1, PLD1, PLD2, PLD3, PLD4, PLD5, PLD6, PLEK, PLEK2, PLEKHA1, PLEKHB1, PLET1, PLG, PLGRKT, PLLP, PLN, PLOD1, PLOD2, PLOD3,
PLP1, PLP2, PLPP1, PLPP2, PLPP3, PLPP4, PLPP5, PLPP6, PLPP7, PLPPR1, PLPPR2, PLPPR3, PLPPR4, PLPPR5, PLSCR1, PLSCR2, PLSCR3, PLSCR4, PLVAP, PLXDC1, PLXDC2, PLXNA1, PLXNA2, PLXNA3, PLXNA4,
PLXNB1, PLXNB2, PLXNB3, PLXNC1, PLXND1, PMEL, PMEPA1, PML, PMP22, PNLDC1, PNPLA2, PNPLA3, PNPLA6, PNPLA7, PNPLA8, POC1B-GALNT4, PODXL, PODXL2, POFUT2, POFUT3, POFUT4, POM121, POMGNT1, POMGNT2, POMK,
POMT1, POMT2, POPDC1, POPDC2, POPDC3, POR, PORCN, PPIF, PPM1A, PPM1L, PPOX, PPP1R15A, PPP1R3A, PPP1R3F, PPP1R9B, PPP2R1B, PPP3CB, PPT1, PRAF2, PRCD, PREB, PRF1, PRICKLE2, PRIMA1, PRKAA1,
PRKACA, PRKCG, PRKCI, PRKCQ, PRKCZ, PRKD1, PRKG2, PRLHR, PRLR, PRND, PRNP, PROCR, PROKR1, PROKR2, PROM1, PROM2, PROS1, PRPH, PRPH2, PRR7, PRRG1, PRRG2, PRRG3, PRRG4, PRRT1,
PRRT2, PRRT3, PRRT4, PRSS21, PRSS41, PRSS42P, PRSS55, PRSS8, PRTG, PSAP, PSD, PSD2, PSD3, PSEN1, PSEN2, PSENEN, PSKH1, PTAFR, PTCH1, PTCH2, PTCHD1, PTCHD3, PTCHD4, PTCRA, PTDSS1,
PTDSS2, PTEN, PTGDR, PTGDR2, PTGDS, PTGER1, PTGER2, PTGER3, PTGER4, PTGES, PTGES2, PTGFR, PTGFRN, PTGIR, PTGIS, PTGS1, PTGS2, PTH1R, PTH2R, PTK2, PTK2B, PTK6, PTK7, PTP4A1, PTPA,
PTPMT1, PTPN1, PTPN22, PTPN3, PTPN4, PTPN5, PTPN6, PTPN7, PTPRA, PTPRB, PTPRC, PTPRCAP, PTPRD, PTPRE, PTPRF, PTPRG, PTPRJ, PTPRK, PTPRM, PTPRN, PTPRN2, PTPRO, PTPRR, PTPRS, PTPRT,
PTPRU, PTPRZ1, PTTG1IP, PVR, PVRIG, PXMP2, PXMP4, PXYLP1, PYURF, QPCTL, QRFPR, QSOX1, QSOX2, RAB10, RAB13, RAB14, RAB17, RAB1A, RAB1B, RAB21, RAB25, RAB26, RAB27A, RAB27B, RAB2A,
RAB2B, RAB34, RAB35, RAB5A, RAB7A, RAB9A, RABAC1, RAC1, RACGAP1, RACK1, RAE1, RAET1E, RAET1G, RAET1L, RAMP1, RAMP2, RAMP3, RAN, RANBP17, RANBP2, RANGAP1, RANGRF, RAP1B, RAP2B, RAPGEF2

Gene set: membrane part
Any constituent part of a membrane, a double layer of lipid molecules that encloses all cells, and, in eukaryotes, many organelles; may be a single or double lipid bilayer; also includes associated proteins. (Gene Ontology, GO_0044425)
Link: http://amigo.geneontology.org/amigo/term/GO:0044425
